# muscle cell of abdominal 2 dorsal oblique muscle 1

Organism: Drosophila melanogaster
Source: Alliance of Genome Resources curated wild-type expression

Any muscle cell (FBbt:00005074) that is part of some abdominal 2 dorsal oblique muscle 1 (FBbt:00058513).

Genes expressed here (1):
- mtSSB (mitochondrial single stranded DNA-binding protein): (larval stage, protein expression) PMID:1460464

Identifier: FBbt:00000694
Synonyms: A2 DO1 cell
Parent terms: is a muscle cell of A1-7 dorsal oblique muscle 1; is a abdominal 2 dorsal oblique muscle cell; part of abdominal 2 dorsal oblique muscle 1
